Organism: Rattus norvegicus
Source: Gene Ontology annotations
Aspect: molecular function
Evidence codes: IEA electronic annotation; ISO sequence orthology; ISS sequence or structural similarity

Genes annotated directly (2):
- Henmt1 (HEN methyltransferase 1): enables, IEA; ISS; ISO
- Bcdin3d (BCDIN3 domain containing RNA methyltransferase): enables, ISS; IEA; ISO

Further genes annotated to more specific terms (1):
Fbl

GO term: small RNA 2'-O-ribose methyltransferase activity
Catalysis of the transfer of a methyl group from S-adenosyl-L-methionine to the oxygen atom of a nucleoside residue in a small RNA molecule. Reaction: S-adenosyl-L-methionine + small RNA = S-adenosyl-L-homocysteine + small RNA containing a 3'-terminal 2'-O-methylnucleotide.
Identifier: GO:0090486
Synonyms: small RNA 2'-O-methyltransferase; small RNA 2'-O-methyltransferase activity
Parent terms: is a RNA 2'-O-methyltransferase activity
Child terms with annotated genes: U6 snRNA 2'-O-ribose methyltransferase activity (1)
